Organism: Homo sapiens
Source: Harmonizome dataset InterPro Predicted Protein Domain Annotations
Set type: protein domain
Association: protein-protein domain associations by sequence similarity to domain signatures
Measurement: association by computational motif search

Genes (110):
ASCC3 ATRX BLM BRIP1 BTAF1 CHD1 CHD1L CHD2 CHD3 CHD4 CHD5 CHD6 CHD7 CHD8 CHD9 DDX1 DDX10 DDX17 DDX18 DDX19A DDX19B DDX20 DDX21 DDX23 DDX24
DDX25 DDX27 DDX28 DDX31 DDX39A DDX39B DDX3X DDX3Y DDX4 DDX41 DDX42 DDX43 DDX46 DDX47 DDX49 DDX5 DDX50 DDX51 DDX52 DDX53 DDX54 DDX55 DDX56 DDX59 DDX6
DDX60 DDX60L DHX15 DHX16 DHX29 DHX30 DHX32 DHX33 DHX34 DHX35 DHX36 DHX37 DHX38 DHX40 DHX57 DHX58 DHX8 DHX9 DICER1 DQX1 EIF4A1 EIF4A2 EIF4A3 EP400 ERCC3
ERCC6 ERCC6L ERCC6L2 FANCM HELLS HELQ HFM1 HLTF IFIH1 IGHMBP2 INO80 MTREX POLQ RAD54B RAD54L RAD54L2 RECQL RECQL4 RECQL5 RIGI SHPRH SKIC2 SMARCA1 SMARCA2 SMARCA4
SMARCA5 SMARCAD1 SMARCAL1 SNRNP200 SRCAP TDRD9 TTF2 WRN YTHDC2 ZRANB3

Gene list: Helicase superfamily 1/2, ATP-binding domain
Link: https://www.ebi.ac.uk/interpro/entry/IPR014001
